Organism: Drosophila melanogaster
Source: ChIP-Atlas target genes
Method: ChIP-seq peaks within 1 kb of the transcription start site, averaged over public experiments; at most 1,000 genes are listed

Genes ranked by mean peak score (1000):
yrt nxf4 mus301 gudu goe dmpd csw betaCOP Tak1 Taf1 QIL1 Ptpmeg2 Prosalpha5 PhKgamma Pex1 Mat1 Hml Fancm Etf-QO Eh Drp1 Dbp80 DIP-iota Cyp6a16 CG9902
CG7692 Setx CG6479 CG5149 CG42680 CG42354 CG42340 CG3918 CG34345 CG3358 CG3009 CG18528 CG14321 CG1354 CG12075 CG11964 CG10357 CG10177 Atox1 Dis3 Rrp5 zpg shakB fs(1)N beta-PheRS
Rexo5 LanB2 DAAM Cks30A CG8675 CG8611 CG33217 CG32473 mTTF grn robo1 CG10600 eIF3d1 Sec24CD PpV GILT2 trbd dmt Sar1 Np CG14252 RpL37A H15 wkd CG16964
Nf1 CG42814 CG42813 aux CG31516 Actn3 dachs CheA29a CG11444 l(3)80Fj unc-4 Tep3 Tep2 Vsx1 ScsbetaA spag DnaJ-60 CG42568 CG18011 Nipped-A CG11608 CG3407 Mgat1 CG43308 Actbeta
Syn2 CG31729 Plp CG7546 CG3040 PolrMT l(3)psg2 Exn CG14339 lute Ipp CG33299 Irk3 CG17883 CG6023 CG32647 Rubicon Khc-73 esc Socs16D PolI c12.2 c12.1 CG3626 CG13891
Wdr62 CG5510 CG42446 CG17931 CG3548 ATPsynF CG9886 CG34447 Mpcp2 CG43246 xmas baz Usp1 CG8366 AdipoR CG8927 cos Git Elp2 Dhx15 ppk8 obe Trissin DIP-alpha CG6428
CG17683 caup CG6420 CG14244 RpS30 Hacd2 Sgs3 CG33272 Sf3a1 Irc CG31928 Septin4 CG4678 CG32301 CG7120 PolA1 wake loco Myo31DF CG8950 Mov10 CG6094 hpo N CG15120
unc shtd CG6299 CG6294 CG33502 CG32857 CG32500 CG15445 htk porin SmydA-3 vig CG9018 CG5877 ACXD CG13306 bcd CSN3 CG11456 Uch-L5 Jarid2 toc cnc NLaz sina
msl-3 BBS1 lectin-22C Su(dx) FAM21 CG11180 CG6345 LysRS Hecw Caf1-180 CG33453 frtz CG43367 RpS29 Mur11Da spirit CG8306 CG12065 Ilk CG4612 CG43693 Trmt112 Brca2 Scm Dh44
CG34313 CG32832 CG31743 Ulp1 Ltn1 CG9300 tant cad Jon65Ai JMJD4 eIF2Bepsilon Ocrl CG10038 IM18 Eglp1 Claspin CG43209 CG42560 CG42559 CG32196 CG10418 CG10332 Hrs gnu NHP2
Uba5 Letm1 Ir60b Bub1 Nin mEFTs Dhc36C Pi3K68D CG4269 Ets97D stl CycB cyst Poc1 CG3748 CG8834 CG8520 CG14990 CG42662 oc Gbeta76C CG8765 U3-55K MFS3 RpL23
CG9630 CG13531 gus ND-AGGG prage CG33557 Dna2 Adar Snp CG13501 CG34033 CG1648 CG13088 ClpP CheB93a CtsL4 car Grip84 brv3 Usp7 Pi4KIIIalpha Polr1H mid tej CG5273
Gycbeta100B stc gek enok tko lectin-28C bark CG30428 CG14535 RIOK2 GlnRS RNaseZ CG12909 prd1 HisCl1 CG9171 CG33958 CheB93b CG31909 Pldn CG14135 Sox21b CG30286 pod1 C3G
wap Usp2 CG43072 Lamtor1 dpr18 CG17065 CG12395 ND-B14.7 Pde11 CG15160 CG34462 ec dod mtgo mfr Tsp66E Pym CG5359 ACOX1 apt Tpst Eaf CG46311 CG30184 CG7785
tau snama RpS10a CSN6 Tfb1 CG18508 Arc2 CG15025 CG6073 CG34130 nAChRalpha7 CycA beat-Ia Cdk2 PDZ-GEF CG8064 CG14312 Mtmr6 CG30059 tzn Meltrin CG3698 Uck RpL22 CG34290
CG2519 CG13912 Spn28Db twit Shrm timeout CG34308 CG6791 Spf30 alph CG31041 regucalcin bs ND-B14.5B CG1492 Kebab Vha68-2 CG31689 Rfx CG5674 mge CG5758 CG34253 Fancd2 Ero1L
Mfe2 sp3 CG32409 SP raskol atms CG8173 CG44088 RhoBTB Ide CG43737 Zdhhc8 BCL7-like CheA56a CG30122 Ubc2 SPoCk Orc4 CG12849 Spt7 CG15814 yps MtnA LeuRS-m Dhc64C
CG8500 primo-2 primo-1 Argp Abd-B CG4853 CG15531 Sms INPP5E CSN7 CG13689 Mnn1 lobo VhaAC45 Gnptab jar Vps16A TrpRS CG32107 Dlg5 CG4970 Tim17b AMPdeam side-II Mfap1
CG14903 sw PGRP-LA CG2875 AstA-R1 oaf Slh SCaMC CG30020 lbe MED4 SP1173 sowah RhoGAP19D CG1812 CG31957 CG42810 wgn Vsx2 CG9304 grnd CG44001 CG44000 CG33995 CG31650
CG10283 kel Phf7 CG9577 smash cuff FBXO11 CG13185 PolA2 CG31064 CG4502 jet Jon25Biii CG14811 CG14810 Pvr Cdc27 CG13192 Syt14 GstS1 CG9795 CG5214 CG17734 CG10254 CG1965
CG1105 alien Try29F CG18661 Set2 CG1998 beat-IIIc Snx27 Duba CG42832 Nhe3 wcy CG4949 CG12986 tgo Myd88 CG31279 Fntb Rlip d4 Galk CG5068 WASp Trc8 Rpt1
CG30491 mRpL13 ems CG10602 CG17855 CG46302 CG40439 CG2017 Polr2H CG11247 CG9992 CG4239 CG11263 Bre1 CG15279 CG13707 CG11360 CG34054 Pep EndoA CG14292 CG10365 CG10232 xit Nf-YC
Ggamma30A RpL7 Ripalpha Chchd3 CG31637 htt Rpn1 Cdc5 CG1233 CG3744 CG31381 CG11089 dre4 alc Dok CG8788 CG44286 Atg5 Su(fu) CG31347 Arp1 asl CG33170 CG33169 Phb2
mi RabX1 pk inv Rnp4F Mcm3 Fuca CG3520 CG11714 COX4 G9a Dr CG3038 shps Mtpalpha Gprk1 CG9628 Pgant4 Cbl ASPP ND-20 CG7707 Afg3l2 CG2082 smg
E5 CG5087 CG14561 nanos Syx7 CG11779 Alp1 sxc CG12236 Nct CG7006 CG6621 CG14414 VhaAC39-1 EDTP CG2924 hwt CG3631 Aps CycT btd RhoU Naxe Mms19 Kat60
eIF4B Npc2b cmet cana Ranbp16 nrv2 Rme-8 pr neb TER94 Alg-2 Pat1 CG31974 CG11454 Ubr1 eRF1 Rbbp5 Mcm7 fipi CG3294 ORY Hph Enoph Pgant1 Nuf2
NFAT CG2691 ss Ziz Obp28a barc Aef1 Fign CG8837 Spt20 KLHL18 GCC185 ATPsynB vir Ice1 Sin1 CG17385 heph CG2003 vtd Ythdc1 RpL41 NaCP60E CG12010 LysB
Ptx1 l(2)gd1 chm Reps mdy krimp RpL7-like JhI-21 CG34164 pcs CG42268 Nrg Cog8 Art4 CG11601 Sema2a tty fliI CG14635 phtf SelG Dronc CG6685 CG1840 Zmynd8
CG10353 OstDelta CG14488 wapl spir shot otp mRpL11 HtrA2 DJ-1alpha CG5902 CG13603 p23 ssh Nmnat PAN2 AIMP1 toy opa OXA1L PIG-Wb Gk2 CG7509 CG18808 CG3847
Kank kkv CG1172 Parp1 ERp44 CG3632 Tpi Srp54k Idh Gen egl CG13560 woc Sos Sf3b2 CG17219 CG16888 aus CG4619 CG3556 CG32700 Arglu1 Datp Proc-R Vps11
trc CG32221 pll TfIIA-L CG31457 mRpS11 P5cr-2 Ns1 Lim1 CG5823 CG9986 Nipped-B Rsbp15 CG4860 ana3 CG8839 crok CG6583 MED14 Sf3a2 Gint3 CG42588 CG42306 blot Vha44
Hmgs CG43181 Bx RpS15 CG4927 ftz-f1 CG42495 RpL38 drpr ome CG43121 pigs Klp98A HnRNP-K RpL24 Ino80 Aptx CG16957 Epg5 CG10417 cpo CG6729 CG32452 ArfGAP3 scramb1
lin Pgi Esyt2 Chd3 Cftr CG33062 Sec8 sgg Eip63E CG10565 VhaPPA1-1 CG14275 Pex11 CG8613 CG8320 CG8314 CG2790 CG12851 Utx Ctr1B Coq2 CG10555 Rad23 Pms2 Vm32E
Mgtor MED7 Cap-H2 pall mthl15 me31B Fbxo42 CG3045 mldr Rpt4 Rpn9 Hmgcr Ube4B CG32939 CG31759 CG18542 mats Nop56 MICU1 Bulli CG10147 sktl Mvd Rcc1 CG4293
Appl MBD-R2 eIF4G2 CG33111 Sirt4 CG4119 CG15536 hiw ND-B18 mbt mago Tmtc3 CG30195 CG2852 Polr2J Pomp CG15141 CG14186 Smyd4-4 SkpB CG17486 smo CG17078 CG8026 CG45085
beta-Man Eip75B p120ctn lmgB lmgA Cubn2 CG17834 CG14130 mib1 Sap-r stmA side-VII Pnn CG11857 H CG8089 CG7544 Pop2 CG6928 CG5916 Mic26-27 CG12541 BubR1 RtGEF Rab39
Pdp Or9a Neb-cGP La eca Abl Hsp60A CG3430 CG13775 alpha-Cat ND-MLRQ Mul1 CG7326 CG40045 Dora tank CG12194 Usp32 Rab8 Nelf-A CG4839 CG3337 Rab26 Pc Spt
MFS16 CG8243 CG34203 hay CG42536 CG42535 CG34001 ap viaf Nipsnap CG9776 CG14645 Gyf scra Pp2B-14D CG1360 alpha-Catr CG16787 mthl14 E(bx) B-H1 ssp2 Nxf3 Meics dgrn
Sec20 Rbfox1 CG10171 RpL35 Rab18 msl-1 eIF4E6 CG1951 CG13784 CG10336 Ubc6 Unc-115a pho Sbf cmb Sans SCCRO3 Pof CG4806 CG33228 unc-5 yki ReepA Nup214 Gpat4
rictor Vav Plc21C apolpp Zyx mahj PTP-ER p24-1 bys RpS6 CG17230 CG31036 plx Rab23 promL CG14657 CG5199 hbs Septin1 CG7506 Nubpl modSP ZnT49B Rint1 RhoGEF4

Factor: LysE (Lysozyme E)
